Organism: Rattus norvegicus
Source: Gene Ontology annotations
Aspect: cellular component
Evidence codes: IBA biological aspect of ancestor; ISO sequence orthology; ISS sequence or structural similarity

Genes annotated directly (3):
- Golga7 (golgin A7): part of, ISS; IBA; ISO
- Zdhhc9: part of, ISO
- Golga7b (golgin A7 family, member B): part of, IBA

Further genes annotated to more specific terms (6):
- Ormdl2 (ORMDL sphingolipid biosynthesis regulator 2)
- Ormdl3 (ORMDL sphingolipid biosynthesis regulator 3)
- Sptlc1
- Sptlc2
- Sptlc3
- Sptssa

GO term: palmitoyltransferase complex
A protein complex with palmitoyltransferase activity.
Identifier: GO:0002178
Parent terms: is a transferase complex
Child terms with annotated genes: serine palmitoyltransferase complex (6)
